Trans-sulfuration pathway(Homo sapiens)
Homo sapiens, Harmonizome dataset WikiPathways Pathways

Link: http://www.wikipathways.org/instance/WP2333_r72015
Set type: pathway

Genes (10):
AHCY, CBS, CSAD, CTH, DNMT1, GCLM, GOT1, MAT2B, MPST, MTR
